Organism: Homo sapiens
Source: ChEA3 tissue library, prostate
Content: genes co-expressed with the factor in samples of this tissue

Co-expressed genes (300):
PNLDC1, OR3A2, OR3A1, ERAP2, HOXA7, PCSK9, OR1R1, H2AC10P, PRPH2, ZFP57, AC005682.6, TMEM171, TENM3, SLC25A24P2, RPL5P19, PGAP4, RP11-69L16.6, GPAT2, QRFPR, CBY2, RP1-302G2.5, AC008592.3, CLEC5A, TTC7A, CD109,
CAV1, NME8, SLC1A3, CDCA7, ADAMTS12, HR, SLC43A3, TRIM50, ARAP3, DOK2, NOD1, FHL5, TBC1D2, PRRT4, MAP7D2, EDAR, STX11, SLC7A5, GPR150, ZKSCAN7P1, INPP5D, APOM, OTOF, AIF1, AC004985.12,
MEIKIN, TTI1, FSCN1, HK3, GPR25, TREM1, TRBV20-1, CDH4, SPATA16, CLDN22, BHLHE22, MEOX2, TRIM15, PRKAG3, DLK2, CNOT6LP1, OSBPL3, PXT1, GPSM3, TICAM2, AC011380.8, PITX2, MED28P8, MGAM, TRAT1,
RAB44, ASS1P1, PPP1R18, ADAMDEC1, NKAIN2, RP11-320N7.1, LY75-CD302, ORC3, RP11-62H7.2, WBP1LP2, HOXA5, TNS4, LEP, ARHGEF4, CD36, TUBB2BP1, TRIM10, PSMB9, TIMP4, SMCO1, NCF1C, DOK3, CETN4P, SNCA, MROH6,
RP11-163E9.2, DEFA8P, KBTBD2, TRBV6-5, MYOZ3, CLTB, TENT5B, TSPO2, KRT7, RP11-478C6.5, RP11-116B13.1, CD14, TRIP6, TRIM7, RP11-365F18.1, CTC-224D3.1, GZMA, ITLN1, RP11-251G23.2, FAM162B, SEPTIN8, RP9P, TRBV19, OPN1SW, GIMAP1-GIMAP5,
THSD1, CGAS, SLC6A15, LY6G6F, AL672296.1, PSMB8, LTB, HSPA8P15, RP11-521C10.1, SYK, ACTBP8, RHAG, TREML1, GLRB, STK10, NCR3, TRPC1, LAMB1, FGF17, ABC7-481722F1.1, GRAMD2A, PCARE, CARD11, SPATA9, NT5DC4,
PAQR9, BNIP3P11, ANK1, NAT8, H4C12, AOAH, TMCC2, CGB7, FAT2, RP3-347M6.1, RP11-532F6.2, RP11-652G5.2, RP4-756H11.5, PLEK, GAPDHP42, PILRA, TREML4, C6orf58, AJUBA, CLCN1, TAGAP, NAB1, UGT3A2, CD48, ARSI,
SOFU1, RP11-989E6.13, CCL26, C1QTNF2, XCL2, LST1, TIMCCP1, GYPA, MARCO, NCF1B, STEAP1B, RNF175, GNRH1, AFAP1L1, NCF1, RP11-1166P10.1, YBX1P4, THOC3, TPT1P5, WI2-1896O14.1, KRT8P13, RPL21P44, SPTA1, GYPC, MYOT,
OLFML2A, MTHFD1L, SPTLC1, THEMIS, ZNF488, IL20RB, PTPN1, RP11-59O2.1, ARL4C, MYOM2, DUSP26, RP11-411B10.4, C9orf153, PPBP, RP11-611L7.2, TXLNB, ARHGAP23, ADAP1, MTLN, RP11-451G4.2, LAMP3, MUSTN1, CAPG, MYL3, RP11-885L14.1,
SLC3A2, HSPB3, ARPP21, MDFIC, PKN3, TRBV11-1, ADRA1B, DEPDC7, RPS18P9, AC018735.1, XRCC4, QPCT, APOBEC2, CAMP, LINC00265-2P, AK3P3, KLF14, L1CAM, IP6K3, SERPINH1, OR6K4P, PXDC1, KRT9, UNC5CL, RAB7B,
IRX2, MED27, IGF2BP3, SOX15, ABHD17AP3, ZSWIM2, TOR4A, PROK2, FANCE, TREML3P, ARMH2, TRBV7-3, LHX8, ANXA8, ANKRD23, LTA, MGAT1, GLULP5, AC096582.9, RBM22, OR6N1, TRBV7-4, AF228730.8, EGFR, RP11-210H10__A.1,
RP11-96A1.4, RP11-513O17.1, ATP6V1G2, KLHL40, P2RY13, FERD3L, PGAM2, RP11-114M5.3, OR10AC1, RPL32P9, HIGD1AP11, TNNC1, PAX3, AGPAT4, VGLL2, ACTA1, SCARA5, DEFT1P2, RP11-89M20.1, MYL1, ASB10, LINC03043, PPDPFL, DGAT2L7P, LMOD2

Transcription factor: TBX18 (T-box transcription factor 18)
